# IL-3 signaling

Organism: Homo sapiens
Source: INOH, ConsensusPathDB

Genes (7):
IL3RA, IL3, JAK1, STAT5A, CSF2RB, JAK2, STAT5B
